Organism: Homo sapiens
Source: CellMarker 2.0
Tissue: Ovary
Condition: normal

Marker genes (13):
- AFP (alpha fetoprotein): experiment (PMID 28130795)
- BMP15 (bone morphogenetic protein 15): experiment (PMID 15189828)
- CTDSPL (CTD small phosphatase like): reported as SCP3; experiment (PMID 24568237)
- DAZL (deleted in azoospermia like): experiment (PMID 21291304, 23897655, 24568237)
- DDX4 (DEAD-box helicase 4): reported as VASA; experiment (PMID 15189828, 21291304, 23315064, 25421381, 27301892)
- GDF9 (growth differentiation factor 9): experiment (PMID 15189828, 24568237, 25421381)
- Glypican-3: experiment (PMID 28130795)
- KIT (KIT proto-oncogene, receptor tyrosine kinase): experiment (PMID 21291304, 25421381)
- NLRP5 (NLR family pyrin domain containing 5): reported as MATER; experiment (PMID 15189828)
- POU5F1 (POU class 5 homeobox 1): experiment (PMID 28130795)
- SALL4 (spalt like transcription factor 4): experiment (PMID 25281026, 28130795)
- ZAR1 (zygote arrest 1): experiment (PMID 15189828)
- ZP4 (zona pellucida glycoprotein 4): experiment (PMID 21291304)

Cell type: Germ cell, Ovary
Cell Ontology: CL:0000586
Papers: Spatio-temporal expression of the germ cell marker genes MATER, ZAR1, GDF9, BMP15,andVASA in adult bovine tissues, oocytes, and preimplantation embryos. Biology of reproduction 2004 (PMID 15189828) | Detection, characterization, and spontaneous differentiation in vitro of very small embryonic-like putative stem cells in adult mammalian ovary. Stem cells and development 2011 (PMID 21291304) | The infant and pubertal human ovary: Balbiani's body-associated VASA expression, immunohistochemical detection of apoptosis-related BCL2 and BAX proteins, and DNA fragmentation. Human reproduction (Oxford, England) 2013 (PMID 23315064) | No evidence for neo-oogenesis may link to ovarian senescence in adult monkey. Stem cells (Dayton, Ohio) 2013 (PMID 23897655) | Dynamics associated with spontaneous differentiation of ovarian stem cells in vitro. Journal of ovarian research 2014 (PMID 24568237) | Ovarian Brenner tumors and Walthard nests: a histologic and immunohistochemical study. Human pathology 2014 (PMID 25281026) | Differential expression of pluripotent and germ cell markers in ovarian surface epithelium according to age in female mice. Reproductive biology and endocrinology : RB&E 2014 (PMID 25421381) | Identification of germ cell-specific VASA and IFITM3 proteins in human ovarian endometriosis. Journal of ovarian research 2015 (PMID 26446766)
